GO term: L-ornithine transmembrane transport
Species: Escherichia coli K-12
Database: Gene Ontology annotations
Description: The directed movement of L-ornithine across a membrane.
Identifier: GO:1903352
Parent terms: is a ornithine transport; is a L-alpha-amino acid transmembrane transport
Aspect: biological process
Evidence codes: IEA electronic annotation

Genes annotated directly (1):
- potE (putrescine transporter PotE): involved in, IEA
